# nuclear matrix

Organism: Canis lupus familiaris
Source: Gene Ontology annotations
Aspect: cellular component
Evidence codes: IBA biological aspect of ancestor; IEA electronic annotation; ISS sequence or structural similarity

A dynamic, proteinaceous framework within the nucleus of eukaryotic cells, composed of proteins and RNA, that provides structural support for chromatin organization, gene regulation, and nuclear processes.

Genes annotated directly (3):
- VIM (vimentin): located in, ISS; IEA
- AKAP8 (A-kinase anchoring protein 8): is active in, IBA | located in, IEA; ISS
- KRT18 (keratin 18): located in, ISS; IEA

Genes annotated directly: located in, IEA (58):
- MATR3 (matrin 3)
- XPOT (exportin for tRNA)
- PRKCZ (protein kinase C zeta)
- DNMT3A (DNA methyltransferase 3 alpha)
- TENM1 (teneurin transmembrane protein 1)
- AHCTF1 (AT-hook containing transcription factor 1)
- THOC1 (THO complex subunit 1)
- OGG1 (8-oxoguanine DNA glycosylase)
- MEN1 (menin 1)
- CEBPB (CCAAT enhancer binding protein beta)
- BASP1 (brain abundant membrane attached signal protein 1)
- GFI1B (growth factor independent 1B transcriptional repressor)
- LOC607206 (vimentin-like)
- FIGN (fidgetin, microtubule severing factor)
- ERCC8 (ERCC excision repair 8, CSA ubiquitin ligase complex subunit)
- ATXN1 (ataxin 1)
- PRKCD (protein kinase C delta)
- RAD21 (RAD21 cohesin complex component)
- SMC1A (structural maintenance of chromosomes 1A)
- SRPK1 (SRSF protein kinase 1)
- A0A8I3ML75
- CAD (carbamoyl-phosphate synthetase 2, aspartate transcarbamylase, and dihydroorotase)
- STAG2 (STAG2 cohesin complex component)
- CLIC4 (chloride intracellular channel 4)
- GFI1 (growth factor independent 1 transcriptional repressor)
- HNRNPU (heterogeneous nuclear ribonucleoprotein U)
- GHRHR (growth hormone releasing hormone receptor)
- HAT1 (histone acetyltransferase 1)
- SFPQ (splicing factor proline and glutamine rich)
- CENPF (centromere protein F)
- PRPF40A (pre-mRNA processing factor 40 homolog A)
- MBD1 (methyl-CpG binding domain protein 1)
- CHMP1A (charged multivesicular body protein 1A)
- MAEA (macrophage erythroblast attacher, E3 ubiquitin ligase)
- PSPC1 (paraspeckle component 1)
- DCAF7 (DDB1 and CUL4 associated factor 7)
- NCOR2 (nuclear receptor corepressor 2)
- ALOX5 (arachidonate 5-lipoxygenase)
- CASK (calcium/calmodulin dependent serine protein kinase)
- NUMA1 (nuclear mitotic apparatus protein 1)
- ZNF326 (zinc finger protein 326)
- RUVBL2 (RuvB like AAA ATPase 2)
- BLM (BLM RecQ like helicase)
- PML (PML nuclear body scaffold)
- GMCL1 (germ cell-less 1, spermatogenesis associated)
- UHRF1 (ubiquitin like with PHD and ring finger domains 1)
- LMNB1 (lamin B1)
- ZNF703 (zinc finger protein 703)
- LMNA (lamin A/C)
- KAT8 (lysine acetyltransferase 8)
- ANP32A (acidic nuclear phosphoprotein 32 family member A)
- NUFIP1 (nuclear FMR1 interacting protein 1)
- HLCS (holocarboxylase synthetase)
- A0A8I3NZ01
- A0A8I3PEZ2
- TEP1 (telomerase associated protein 1)
- ATN1 (atrophin 1)
- SMC3 (structural maintenance of chromosomes 3)

Identifier: GO:0016363
Synonyms: nucleoskeleton
Parent terms: is a cellular anatomical structure; part of nuclear lumen
